Organism: Drosophila melanogaster
Source: Alliance of Genome Resources disease annotations
Evidence codes: IEA electronic annotation

Associated genes (1):
- para (paralytic): implicated via orthology, IEA based on SCN9A (Hsa)

Disease: paroxysmal extreme pain disorder
An autonomic nervous system disease characterized by onset in the neonatal period or infancy of paroxysms of rectal, ocular, or submandibular pain with flushing that has material basis in heterozygous mutation in the SCN9A gene on chromosome 2q24.3.
Identifier: DOID:0111537
Synonyms: familial rectal pain; PEPD; PEXPD; submandibular, ocular, and rectal pain with flushing
Parent terms: is a autosomal dominant disease; is a autonomic nervous system disease; is a Pain
